GO term: interleukin-18-mediated signaling pathway
Species: Bos taurus
Database: Gene Ontology annotations
Description: The series of molecular signals initiated by interleukin-18 binding to its receptor on the surface of a target cell, and ending with the regulation of a downstream cellular process, e.g. transcription.
Identifier: GO:0035655
Synonyms: interleukin-18-mediated signalling pathway
Parent terms: is a cytokine-mediated signaling pathway; part of cellular response to interleukin-18
Aspect: biological process
Evidence codes: IBA biological aspect of ancestor; IEA electronic annotation; ISS sequence or structural similarity

Genes annotated directly (4):
- IL18RAP (interleukin 18 receptor accessory protein): involved in, IBA; IEA
- IL18R1 (interleukin 18 receptor 1): involved in, IBA; IEA
- AKT1 (AKT serine/threonine kinase 1): involved in, IEA
- IL18 (interleukin 18): involved in, ISS
